GO term: mitochondrial translational termination
Species: Rattus norvegicus
Database: Gene Ontology annotations
Description: The process resulting in the release of a polypeptide chain from the ribosome in a mitochondrion, usually in response to a termination codon (note that mitochondria use variants of the universal genetic code that differ between different taxa).
Identifier: GO:0070126
Synonyms: mitochondrial translation termination
Parent terms: is a translational termination; part of mitochondrial translation
Aspect: biological process
Evidence codes: IBA biological aspect of ancestor; IEA electronic annotation; ISO sequence orthology; ISS sequence or structural similarity

Genes annotated directly (4):
- Mrpl58 (mitochondrial ribosomal protein L58): involved in, ISO
- Mtrf1 (mitochondrial translation release factor 1): involved in, IBA; IEA; ISO
- Mrrf (mitochondrial ribosome recycling factor): involved in, IBA; IEA; ISO
- Mtrf1l (mitochondrial translation release factor 1 like): involved in, ISS; IBA; IEA; ISO
